Organism: Mus musculus
Source: MSigDB 2026.2.Mm, Mammalian Phenotype Ontology

Members (13):
Atp1a3, Chd8, Gabrg2, Gm41261, Lhfpl4, Lhx6, Lrfn3, Men1, Rbfox3, Rem2, Shank3, Syngap1, Tbr1

Gene set: MP_INCREASED_MINIATURE_INHIBITORY_POSTSYNAPTIC_CURRENT_FREQUENCY
increase in the number of occurrences of miniature inhibitory postsynaptic currents per unit time
Exact source: MP:0014382
